TG(20:4(8Z,11Z,14Z,17Z)/16:1(9Z)/20:4(8Z,11Z,14Z,17Z))
Homo sapiens, Harmonizome dataset HMDB Metabolites of Enzymes

Link: http://www.hmdb.ca/metabolites/HMDB55576
Set type: metabolite
Association: protein-metabolite associations by manual literature curation
Measurement: association by literature curation

Genes (34):
- PNPLA4 (patatin like domain 4, phospholipase and triacylglycerol lipase)
- LIPF (lipase F, gastric type)
- SLC27A1 (solute carrier family 27 member 1)
- MOGAT3 (monoacylglycerol O-acyltransferase 3)
- CPT1B (carnitine palmitoyltransferase 1B)
- APOC3 (apolipoprotein C3)
- CEL (carboxyl ester lipase)
- MTTP (microsomal triglyceride transfer protein)
- P4HB (prolyl 4-hydroxylase subunit beta)
- LIPG (lipase G, endothelial type)
- PNLIPRP1 (pancreatic lipase related protein 1)
- APOA4 (apolipoprotein A4)
- MGLL (monoglyceride lipase)
- PNLIP (pancreatic lipase)
- LIPA (lipase A, lysosomal acid type)
- LIPE (lipase E, hormone sensitive type)
- MOGAT1 (monoacylglycerol O-acyltransferase 1)
- CPT1A (carnitine palmitoyltransferase 1A)
- APOE (apolipoprotein E)
- APOA1 (apolipoprotein A1)
- PNLIPRP2 (pancreatic lipase related protein 2 (gene/pseudogene))
- CETP (cholesteryl ester transfer protein)
- APOA5 (apolipoprotein A5)
- APOB (apolipoprotein B)
- DGAT2 (diacylglycerol O-acyltransferase 2)
- LIPC (lipase C, hepatic type)
- LPL (lipoprotein lipase)
- CD36 (CD36 molecule (CD36 blood group))
- MOGAT2 (monoacylglycerol O-acyltransferase 2)
- PNPLA3 (patatin like domain 3, 1-acylglycerol-3-phosphate O-acyltransferase)
- PLB1 (phospholipase B1)
- CPT2 (carnitine palmitoyltransferase 2)
- DGAT1 (diacylglycerol O-acyltransferase 1)
- CES1 (carboxylesterase 1)
